Set: SLC30A9 human tf ARCHS4 coexpression
Species: Homo sapiens
Database: Enrichr library ARCHS4 TFs Coexp
Set type: genes whose expression correlates most with the named gene across public RNA-seq samples
Resource: http://amp.pharm.mssm.edu/archs4

Genes (299):
PCMTD1, ANKIB1, NHLRC2, FBXO33, MSANTD1, DHX32, PAPOLA, TMX3, CUL3, KLHL12, UBL4A, AC010733.5, RPSAP12, MAPKAPK5, NREP, NIPBL, RUNX2, GRSF1, FAM47E, RP1-228H13.1, ECM2, RPL7P44, STAM2, PHF20L1, LGSN,
ADGRG4, PABPC1L, MAP2K4, RPSAP54, ZNF175, RP11-57C19.2, RPSAP74, ZDHHC15, TMEM67, CXADR, CAT, DLAT, RP1-34L19.1, CEP70, APPL1, RP11-367G18.2, TSPAN13, STAMBPL1, SNX14, HDAC2, SRD5A1, TM9SF2, SPNS3, GNAI1, AKAP11,
ATXN10, TMEM268, DCTN2, RPL7P6, TRIM22, DYNC2LI1, THOC2, NPM1P6, AGK, EXOC5, MED23, TP53BP1, CIDEB, UBP1, RP11-244E17.1, ZMYM5, ATAD1, HNRNPA1, CTNNB1, TMEM38B, HSDL1, TSNAX, RPSAP29, MGAT4A, EFHC2,
BTBD7, ZNF436, SLK, SPIN1, PFDN1, LYPLA1, RAB6A, SRSF8, EEF1A1P13, DCK, ALKBH2, RP11-17M15.2, MRPL44, DNAJA2, XPC, PAK2, MORF4L1, HACD3, ZNF594, RAB2A, ZDHHC4, ZNF292, ZC3H6, CAND1, ZDHHC17,
FNIP1, NAA35, TOPORS, MEF2A, ATF2, RNF19A, UFM1, VPREB1, CDH2, ZNF18, MAP2, CCT2, SMIM5, MORF4L2, ZNF789, LDHAL6A, DRG2, LDHB, RP11-56M3.1, RPL9P32, CNOT10, TPT1P10, PRR14L, G3BP2, WHR1,
RGS17, LANCL3, IPO7, ZNF254, UBE3A, CNOT7, CDK17, CBX2, LATS2, RP11-1305N21.3, RPL21P33, PPP2R5C, FAM50B, EIF4G2, RGPD6, KLHL9, ERLEC1, DNAJC30, HDHD2, RPL9P7, PFN2, SHOC2, PLAGL1, AC007875.2, YWHAQ,
SGK3, RPL21P134, PCM1, CARMIL1, TMED7, HNRNPA1L3, RAB1A, MORC3, VPS13C, RIPPLY3, ZNF708, CALM2, KCTD6, FAM30B, FBXL8, CHAF1B, KCNV1, RPL34P6, PECAM1, NPM1P19, SMARCA5, AMN1, RP11-1O7.1, TIA1, HAP1,
ANAPC16, RRAGC, SCOC, LRP2BP, PIEZO2, RP11-693N9.2, PIR, PEX1, FNBP1L, SLF2, ADAMTS10, ZNF518A, TMEM128, BACH1, AP000281.1, COG4, CECR7, FAM217B, RCN2, RGPD5, SLC16A14, RAVER2, ATPAF1, CNOT6L, NR1H3,
LDAH, SRP9, UBE2D3, UNC50, PRKACB, MR1, MAP10, OMA1, UCHL3, CD300LG, SHLD1, ABCA17P, SERAC1, PRPSAP2, SP4, SPAST, CTC-451P13.1, WBP11, RPL7AP66, AC010468.1, FCHO1, RO60, HSPA13, SMIM15, PCNP,
ZNF839, CDC42SE2, RIOX2, GNG2, RIMKLB, USP1, ZNF702P, RAB18, YWHAZ, ZNF141, ZNF224, MAP4K5, TRIM36, ANKRD46, AC136352.3, UBLCP1, EID1, VBP1, AC009245.3, SYNJ1, CBX5, FAM30C, ZFP3, MRFAP1L1, HMGN1,
MOB4, NPM1P18, TRIM13, ACSS2, PABIR2, MRM2, MDFIC, NAP1L3, PYGO1, USP30, MLLT11, NMT2, ABHD17B, PLA2G15, FAM117B, LRRC8C, VMA22, UBE2E3, RP11-248C1.3, TRIM2, WASHC5, TMEM144, RPL18AP15, RP11-434D12.1, TTC1,
CCDC39, TMEM167A, GALNTL5, AKAP1, FZD3, IGBP1, PPP2R5A, TRIM52, MAPK8, STYX, STXBP3, NPM1, ELMOD2, CTD-2319I12.10, KIF28P, MED30, ZNF717, DBR1, RPL7P41, AP1S2, AADAT, POLI, NPM1P39, ATP6V1C1
